Organism: Homo sapiens
Source: ChEA3 tissue library, urinary
Content: genes co-expressed with the factor in samples of this tissue

Co-expressed genes (300):
SLX4, DGCR8, ZNF584, RNF32, MOCS3, TMEM209, ZNF530, AC025335.1, GTPBP10, SLC68A1, RP3-468K18.6, BTN2A3P, ZNF17, ZSCAN12, ARIH2, KPNA6, FSD2, CHRNA5, MTBP, LRRC58, ZNF230, AKR7A2P1, ZNF461, DFFB, SMG1P7,
DCUN1D2, RPL7L1, ZKSCAN5, KRABD4, DFFA, DBF4B, CCDC163, TUBB8P2, RAD9B, LINC02210, SMYD4, EMC1, DESI1, NEU3, MRPS31P5, RABGGTB, ZNF283, CTD-2583A14.10, ZNF383, AFG3L1P, ZNF8-ERVK3-1, GDPD1, RP11-192M23.1, CARS1, GPN2,
SEC23A, ZNF133, TIMM23B, ARHGAP11B, EEF2K, NUP43, ZFP64, CTB-75G16.1, CHFR, UMPS, PUS1, BMS1P1, CWF19L1, NRIP3, MSS51, LBHD1, ZYG11A, ZNF566, NOM1, LRIG2, SERHL2, ZSCAN23, LSM11, RP11-52B19.10, MPHOSPH9,
TMEM191C, ZNF761, TSSK4, SLC35G6, RP11-114F3.5, AOC2, PIGL, MCM8, ZNF274, PHLPP2, TTF2, ZNF550, NOL9, TMEM120B, DCTN5, UBE2Q2P2, RP11-364B6.2, EMC3-AS1, LRRC8E, FERRY3, ZKSCAN8P1, ADAT2, SLC25A51, AC011043.2, AC011841.1,
SUZ12P1, KIF18B, TTC5, ABL2, COG8, SLC71A3P, OGFOD1, TTC23, ANKLE2, ZNF707, ZNF765, METTL16, CTD-2026D20.3, ZNF234, ZNF8, NAA25, ALG10, ZNF829, CEP250, GPATCH2L, SLFNL1, TXNL4B, LA16C-431H6.6, PROX2, BPIFB9P,
ZNF256, TMEM161B, ZNF548, SF3B3, EXOSC2, L3MBTL2, LINC01347, ADAT1, WDR76, ALKBH6, IQCC, QTRT2, RP11-807E13.2, STX16, ZNF567, C19orf44, PLD6, ELP4, UBOX5, RFT1, ZNF235, IRGQ, RBM28, BCLAF3, GTF2H2,
THOC5, PHKG1, GINS4, TXLNA, FAM216A, HIF1AN, TAS2R31, KLHL35, FER1L5, FOXK2, ZNF543, SCIMP, NT5DC3, RP11-506B6.7, DPY19L4, DIS3L, MTPAP, IL9RP3, MAPKAPK5, LRRC74BNL, GTF2IP12, DAZAP1, ITGB1BP2, NANOS1, ZFP30,
SCO1, ZSCAN20, RP1-283E3.4, RP3-408N23.4, ZNF557, RP11-212P7.1, IPO9, ZNF417, TAS2R3, NBR2, ZNF714, ZNF382, HAUS3, CEP97, LMBR1, PANK2, CLVS1, DNAJC24, KLHDC4, RP13-638C3.6, SLC35G2, TAS2R5, ZNF639, RP4-800G7.3, ZNF70,
ZBTB25, RAD51C, RP11-286N22.8, PSMG4, PROSER3, FDXACB1, RP11-326C3.16, RP11-226E21.4, ASB6, SCAND2P, KCNJ14, C19orf47, BTBD10P2, TAS2R6P, ARHGEF4, TOR1AIP2, ZNF345, RNF215, TRIM59, EP400P1, ZSCAN25, ZNF419, BRCA1, FLJ42102, RP11-444E17.6,
GEMIN6, PKD2L2, METTL2B, UTP25, ZNF766, ELP2, SLC9A5, RPS6KB1, RP11-159D12.5, LRRC37A9P, ZNF410, DUSP28, POLR1A, EFCAB11, PAXIP1, GCNA, DCAF4, TBC1D20, CPSF2, LAT2, FDPSP3, ZNF215, SLC50A1, SLITRK5, ANKRD61,
ZNF747, RPS6KB2, RP11-63K6.1, DDX55, CTD-2522E6.4, ANKFY1, PRDX3P2, ST3GAL2, FAM186B, WDR62, RPL7AP65, NRDE2, METTL6, SLC9A7, AC074019.2, SPC24, TAS2R4, ZNF716, AC011290.5, SHQ1, PTBP2, GPRASP3, ING5, NCBP3, TAS2R20,
RP11-9E13.4, COX6B2, NAPB, PIGA, ATP6V0A2, FRRS1L, FCF1, MRRF, HYLS1, HSPA8P3, TCTN2, ZMYND19P1, TRMT44, THAP5, ZNF782, DZANK1, OAZ3, KHDC4, ZNF599, ARHGEF39, NANP, TSPAN10, ZNF225, ZNF879, TUBGCP4

Transcription factor: ZNF343 (zinc finger protein 343)
